# pteridine-containing compound metabolic process

Organism: Saccharomyces cerevisiae S288C
Source: Gene Ontology annotations
Aspect: biological process
Evidence codes: IEA electronic annotation

The chemical reactions and pathways involving any compound containing pteridine (pyrazino(2,3-dipyrimidine)), e.g. pteroic acid, xanthopterin and folic acid.

Genes annotated directly (1):
- FOL1 (trifunctional dihydropteroate synthetase/dihydrohydroxymethylpterin pyrophosphokinase/dihydroneopterin aldolase FOL1): involved in, IEA

Further genes annotated to more specific terms (18):
- ABZ1 (4-amino-4-deoxychorismate synthase)
- ABZ2 (aminodeoxychorismate lyase ABZ2)
- ADE3 (trifunctional formate-tetrahydrofolate ligase/methenyltetrahydrofolate cyclohydrolase/methylenetetrahydrofolate dehydrogenase ADE3)
- CDC21 (thymidylate synthase)
- DFR1 (dihydrofolate reductase)
- FAU1 (5-formyltetrahydrofolate cyclo-ligase)
- FOL2 (GTP cyclohydrolase I)
- FOL3 (dihydrofolate synthase)
- HMT1 (protein-arginine omega-N methyltransferase HMT1)
- MCO14 (4a-hydroxytetrahydrobiopterin dehydratase)
- MET12 (methylenetetrahydrofolate reductase (NAD(P)H) MET12)
- MET13 (methylenetetrahydrofolate reductase (NAD(P)H) MET13)
- MET7 (tetrahydrofolate synthase)
- MIS1 (trifunctional formate-tetrahydrofolate ligase/methenyltetrahydrofolate cyclohydrolase/methylenetetrahydrofolate dehydrogenase MIS1)
- MTD1 (methylenetetrahydrofolate dehydrogenase (NAD(+)))
- RMA1 (putative tetrahydrofolate synthase)
- SHM1 (glycine hydroxymethyltransferase SHM1)
- SHM2 (glycine hydroxymethyltransferase SHM2)

Identifier: GO:0042558
Synonyms: pteridine and derivative metabolic process; pteridine and derivative metabolism; pteridine-containing compound metabolism
Parent terms: is a metabolic process
Child terms with annotated genes: folic acid-containing compound metabolic process (18); pteridine-containing compound biosynthetic process (19); tetrahydrobiopterin metabolic process (2)
